ZNF605 (zinc finger protein 605)
Homo sapiens, TransmiR v3, ChIP-seq

Level 1: binding at a predicted promoter (53):
hsa-mir-3680-2 hsa-mir-7-3 hsa-mir-5704 hsa-mir-4785 hsa-mir-4520-2 hsa-mir-5093 hsa-mir-1289-1 hsa-mir-1302-3 hsa-mir-1227 hsa-mir-1914 hsa-mir-7161 hsa-mir-624 hsa-mir-26a-1 hsa-mir-486-1 hsa-mir-4440 hsa-mir-3180-3 hsa-mir-617 hsa-mir-4633 hsa-mir-2467 hsa-mir-3912 hsa-mir-4751 hsa-mir-618 hsa-mir-153-1 hsa-mir-340 hsa-mir-3064
hsa-mir-5696 hsa-mir-5004 hsa-mir-8076 hsa-mir-103a-1 hsa-mir-4660 hsa-mir-3180-4 hsa-mir-12136 hsa-mir-4441 hsa-mir-12122 hsa-mir-4728 hsa-mir-30c-1 hsa-mir-4716 hsa-mir-6073 hsa-mir-21 hsa-mir-5047 hsa-mir-4793 hsa-mir-3913-2 hsa-mir-6825 hsa-mir-647 hsa-mir-1302-10 hsa-mir-626 hsa-mir-3913-1 hsa-mir-7976 hsa-mir-30e hsa-mir-4795
hsa-mir-6789 hsa-mir-6859-2 hsa-mir-4757

Level 2: binding at a promoter supported by high-throughput data (95):
- hsa-mir-499a
- hsa-mir-6840
- hsa-mir-3680-1
- hsa-mir-6780a
- hsa-mir-6766
- hsa-mir-1291
- hsa-mir-627
- hsa-mir-6516
- hsa-mir-6512
- hsa-mir-3136
- hsa-mir-6511b-2
- hsa-mir-6866
- hsa-mir-877
- hsa-mir-2277
- hsa-mir-4470
- hsa-mir-625
- hsa-let-7i
- hsa-mir-544b
- hsa-mir-6770-3
- hsa-mir-636
- hsa-mir-3157
- hsa-mir-4721
- hsa-mir-4434
- hsa-mir-558
- hsa-mir-6752
- hsa-mir-4744
- hsa-mir-4438
- hsa-mir-550a-1
- hsa-mir-1278
- hsa-mir-5089
- hsa-mir-5009
- hsa-mir-5001
- hsa-mir-664a
- hsa-mir-6812
- hsa-mir-4503
- hsa-mir-586
- hsa-mir-4644
- hsa-mir-3651
- hsa-mir-554
- hsa-mir-1253
- hsa-mir-5094
- hsa-mir-320a
- hsa-mir-6859-3
- hsa-mir-3662
- hsa-mir-4727
- hsa-mir-6514
- hsa-mir-4448
- hsa-mir-640
- hsa-mir-628
- hsa-mir-6844
- hsa-mir-1292
- hsa-mir-1307
- hsa-mir-4504
- hsa-mir-4738
- hsa-mir-4263
- hsa-mir-3654
- hsa-mir-591
- hsa-mir-6748
- hsa-mir-3163
- hsa-mir-6868
- hsa-mir-6759
- hsa-mir-3150a
- hsa-mir-2909
- hsa-mir-1287
- hsa-mir-4765
- hsa-mir-5091
- hsa-mir-30d
- hsa-mir-4485
- hsa-mir-3115
- hsa-mir-7111
- hsa-mir-4782
- hsa-mir-3122
- hsa-mir-4315-2
- hsa-mir-578
- hsa-mir-588
- hsa-mir-4774
- hsa-mir-6862-1
- hsa-mir-2110
- hsa-mir-4707
- hsa-mir-5000
- hsa-mir-548ar
- hsa-mir-548u
- hsa-mir-6809
- hsa-mir-4515
- hsa-mir-30b
- hsa-mir-3128
- hsa-mir-548d-1
- hsa-mir-6125
- hsa-mir-4771-2
- hsa-mir-6741
- hsa-mir-762
- hsa-mir-4804
- hsa-mir-4642
- hsa-mir-6862-2
- hsa-mir-3146
